Gene set: Zidovudine
Species: Homo sapiens
Database: Harmonizome dataset CTD Gene-Chemical Interactions
Description: A pyrimidine 2',3'-dideoxyribonucleoside compound having a 3'-azido substituent and thymine as the nucleobase. (Chemical Entities of Biological Interest Ontology, CHEBI_10110)
Link: http://ctdbase.org/detail.go?type=chem&acc=D015215
Set type: chemical
Association: gene-chemical associations by manual literature curation
Measurement: association by literature curation

Genes (78):
CS, RELA, SLC25A19, COX5A, IL10, IRF4, ABCC4, ADIPOQ, CEBPA, IL1B, ABCC5, GYPA, TYMP, CDKN1A, ABCB1, EDN1, SLC29A3, CSF2, COX5B, LEP, COX7A1, MMP9, FAS, TNNI3, MMP2,
IL6, HRAS, TP53, IFNA1, CHEK2, CHEK1, CASP3, ABCG2, MT-CO2, NOS3, APRT, EPO, IL2RA, MDM2, TNF, PTGS2, GATA1, PPARG, XPA, BNIP3L, EPOR, COX7B, XPC, CDKN2A, NFE2,
UGT2B7, FASLG, FASN, SLC28A1, DMD, SLC22A7, IL3, TERT, IFNG, COX7C, SOD2, GTF2H1, MMUT, CCL2, CAT, COX6C, DTYMK, MYH7, KRAS, REL, NDUFB11, BCL2, ADA, MT-CO1, TK1,
IL1A, ESR1, ALB
